Insulin (INS)
Therapeutic Target Database, successful target

Gene: INS
Synonyms: Insulin
Function: Insulin decreases blood glucose concentration. It increases cell permeability to monosaccharides, amino acids and fatty acids. It accelerates glycolysis, the pentose phosphate cycle, and glycogen synthesis in liver.

Drugs by highest clinical status
Approved: Inulin (modulator); Insulin Zinc Susp Recombinant Human (modulator); Insulin-glargine (modulator); Insulin Susp Isophane Recombinant Human (modulator); Insulin determir (modulator); Insulin Susp Protamine Zinc Beef/Pork (modulator); Insulin-aspart (modulator); Insulin degludec (modulator); Insulin-detemir (modulator)
Phase 3: LY2963016 (agonist); SAR342434 (modulator); LY2605541 (modulator); PC-DAC:Insulin (modulator); U300 (modulator)
Phase 2: MER-3001 (modulator); NNC-0123-0000-0338 (modulator)
Phase 1/2: SAR-161271 (modulator)
Phase 1: OI362GT (modulator); Adjustable basal insulin (modulator); SBS-1000 (modulator); OI287GT (modulator); NP-500 (modulator); IBC-VS01 (modulator)
Discontinued in Phase 2: S-15261 (modulator); NBI-6024 (modulator)
Discontinued in Phase 1: FT-105 (modulator)
Terminated: Oral insulin (modulator)
Investigative: Insulin molecules, Novo (modulator)
